Disease: autosomal dominant intellectual developmental disorder 55
Species: Rattus norvegicus
Database: Alliance of Genome Resources disease annotations
Description: An autosomal dominant intellectual developmental disorder that is characterized by onset of myoclonic seizures in the first years of life, global developmental delay, intellectual disability, speech delay and ataxic gait that has material basis in heterozygous mutation in the NUS1 gene on chromosome 6q22.
Identifier: DOID:0080227
Synonyms: autosomal dominant intellectual developmental disorder 55 with seizures; autosomal dominant mental retardation 55; autosomal dominant mental retardation 55 with seizures; INTELLECTUAL DISABILITY, AUTOSOMAL DOMINANT 55, WITH SEIZURES; MRD55
Parent terms: is a autosomal dominant intellectual developmental disorder
Evidence codes: IEA electronic annotation

Associated genes (1):
- Nus1 (NUS1 dehydrodolichyl diphosphate synthase subunit): implicated via orthology, IEA based on NUS1 (Hsa), Tango14 (Dme)
